aromatase excess syndrome
Mus musculus, Rat Genome Database disease ontology annotations

A reproductive system disease characterized by increased extraglandular aromatization of steroids resulting in heterosexual precocity in males and isosexual precocity in females, and has material basis in autosomal dominant inheritance of fusion of the aromatase gene (CYP19A1) with various partners, brought about by translocations and resulting in gain of function of the CYP19A1 gene.

Identifier: DOID:0090122
Synonyms: AEXS; aromatase deficiency; familial gynecomastia; familial gynecomastia, due to increased aromatase activity; familial hyperestrogenism; female pseudohermaphroditism due to placental aromatase deficiency
Parent terms: is a gynecomastia; is a reproductive system disease; is a inherited metabolic disorder
Evidence codes: IAGP association of genotype and phenotype; ISO sequence orthology

Genes annotated directly (2):
- Cyp19a1 (cytochrome P450, family 19, subfamily a, polypeptide 1): IAGP from MouseDO; ISO from OMIM; ISO from CTD PMID:10566648; 1 more
- Ar (androgen receptor): ISO from ClinVar PMID:17970778
